microRNA set: GO0042802 identical protein binding
Species: Rattus norvegicus
Database: miEAA, miRWalk GO mature

microRNAs (34):
- rno-miR-15b-5p
- rno-miR-185-5p
- rno-let-7i
- rno-miR-133a-3p
- rno-let-7b
- rno-miR-145-5p
- rno-miR-30c-5p
- rno-miR-290
- rno-miR-140-3p
- rno-miR-129-5p
- rno-miR-16-5p
- rno-miR-214-3p
- rno-miR-292-5p
- rno-miR-29b-3p
- rno-let-7i-5p
- rno-miR-30e-5p
- rno-let-7b-5p
- rno-miR-29a-3p
- rno-miR-133b-3p
- rno-miR-30d-5p
- rno-miR-338-3p
- rno-let-7d-3p
- rno-miR-138-5p
- rno-miR-378a-3p
- rno-let-7a-5p
- rno-miR-382-5p
- rno-miR-1-3p
- rno-miR-223-3p
- rno-miR-30b-5p
- rno-miR-30a-5p
- rno-miR-92a-3p
- rno-miR-320-3p
- rno-let-7c-5p
- rno-miR-146a-5p
